Organism: Homo sapiens
Source: CellMarker 2.0
Tissue: Articular Cartilage
Condition: normal

Marker genes (7):
- CHRDL2 (chordin like 2): experiment (PMID 30026257)
- CYSTM1 (cysteine rich transmembrane module containing 1): experiment (PMID 30026257)
- DSC2 (desmocollin 2): experiment (PMID 30026257)
- KIF9 (kinesin family member 9): experiment (PMID 30026257)
- RARRES2 (retinoic acid receptor responder 2): experiment (PMID 30026257)
- TF (transferrin): experiment (PMID 30026257)
- TPM4 (tropomyosin 4): experiment (PMID 30026257)

Cell type: Effector chondrocyte, Articular Cartilage
Papers: Single-cell RNA-seq analysis reveals the progression of human osteoarthritis. Annals of the rheumatic diseases 2019 (PMID 30026257)
